Organism: Canis lupus familiaris
Source: Gene Ontology annotations
Aspect: molecular function
Evidence codes: IBA biological aspect of ancestor; IEA electronic annotation

Genes annotated directly (2):
- RTCB: enables, IEA; IBA
- TSLIG1: contributes to, IEA

GO term: RNA ligase (GTP) activity
Catalysis of the joining of an RNA with 3'-phosphate or 2',3'-cyclic-phosphate ends to an RNA with 5'-hydroxy ends according to either (i) a 3'-end 3'-phospho-ribonucleotide-RNA + a 5'-end dephospho-ribonucleoside-RNA + GTP = a ribonucleotidyl-ribonucleotide-RNA + diphosphate + GMP; or (ii) a 3'-end 2',3'-cyclophospho-ribonucleotide-RNA + a 5'-end dephospho-ribonucleoside-RNA + GTP + H2O = a ribonucleotidyl-ribonucleotide-RNA + diphosphate + GMP + H+.
Identifier: GO:0170057
Synonyms: 3'-phosphate/5'-hydroxy nucleic acid ligase activity
Parent terms: is a RNA ligase activity
